18307259-Table2
Homo sapiens, Harmonizome dataset GeneSigDB Published Gene Signatures

Study: PMID:18307259
Link: http://genesigdb.org/genesigdb/signaturedetail.jsp?signatureId=18307259-Table2
Set type: PubMedID
Association: gene-PubMedID associations by PubMedID of publication reporting gene signature
Measurement: association by data aggregation

Genes (19):
- RAE1 (ribonucleic acid export 1)
- STK10 (serine/threonine kinase 10)
- LAMC2 (laminin subunit gamma 2)
- ARID3B (AT-rich interaction domain 3B)
- ALG12 (ALG12 alpha-1,6-mannosyltransferase)
- FZD5 (frizzled class receptor 5)
- MAP4K4 (mitogen-activated protein kinase kinase kinase kinase 4)
- BCL2 (BCL2 apoptosis regulator)
- AKT1 (AKT serine/threonine kinase 1)
- HOXA1 (homeobox A1)
- CDKN1A (cyclin dependent kinase inhibitor 1A)
- FGFR1 (fibroblast growth factor receptor 1)
- CACUL1 (CDK2 associated cullin domain 1)
- BAZ2A (bromodomain adjacent to zinc finger domain 2A)
- CTNNA1 (catenin alpha 1)
- MITF (melanocyte inducing transcription factor)
- RAB22A (RAB22A, member RAS oncogene family)
- CDK9 (cyclin dependent kinase 9)
- ZBTB41 (zinc finger and BTB domain containing 41)
